Organism: Rattus norvegicus
Source: Rat Genome Database disease ontology annotations
Evidence codes: ISO sequence orthology

Genes annotated directly (1):
- Agbl1 (AGBL carboxypeptidase 1): ISO from OMIM; ISO from ClinVar PMID:25741868

Disease: Corneal Dystrophy, Fuchs Endothelial, 8
Identifier: DOID:9007217
Synonyms: AGBL1-RELATED CONDITION; FECD8
Parent terms: is a Fuchs' endothelial dystrophy
